# left ventricular noncompaction

Organism: Rattus norvegicus
Source: Rat Genome Database disease ontology annotations
Evidence codes: ISO sequence orthology; ISS sequence or structural similarity

An intrinsic cardiomyopathy characterized by distinctive (spongy) morphological appearance of the LV myocardium.

Genes annotated directly (14):
- Tafazzin (tafazzin, phospholipid-lysophospholipid transacylase): ISO from ClinVar PMID:17846786
- Dsp (desmoplakin): ISO from ClinVar PMID:25741868
- Tnnt2 (troponin T2, cardiac type): ISO from ClinVar PMID:25741868
- Myh7 (myosin heavy chain 7): ISO from ClinVar PMID:15769782
- Pkp2 (plakophilin 2): ISO from ClinVar PMID:21636032
- Mipep (mitochondrial intermediate peptidase): ISO from ClinVar PMID:25741868
- Lmna (lamin A/C): ISO from ClinVar PMID:19318026
- Afg2a (AAA ATPase AFG2A): ISO from ClinVar PMID:28492532
- Tbx20 (T-box transcription factor 20): ISO from ClinVar PMID:17576681
- Jup (junction plakoglobin): ISO from ClinVar PMID:25741868
- Myh6 (myosin heavy chain 6): ISO from ClinVar PMID:25741868
- Ankrd1 (ankyrin repeat domain 1): ISO from ClinVar PMID:25741868
- Ryr2 (ryanodine receptor 2): ISO from ClinVar PMID:18752142
- Myh7b (myosin heavy chain 7B): ISO from ClinVar PMID:25741868

Genes annotated directly: ISO from ClinVar (4):
Actn2, Pdgfrb, Tpm1, Ttn

Genes annotated directly: ISS from MouseDO (4):
- Prdm16 (PR/SET domain 16)
- Slc39a8 (solute carrier family 39 member 8)
- Chd4 (chromodomain helicase DNA binding protein 4)
- Ywhae (tyrosine 3-monooxygenase/tryptophan 5-monooxygenase activation protein, epsilon)

Further genes annotated to more specific terms (24):
- Alpk3 (alpha-kinase 3)
- Cbl (Cbl proto-oncogene)
- Ctnna3 (catenin alpha 3)
- Des (desmin)
- Dmd (dystrophin)
- Dsc2 (desmocollin 2)
- Dsg2 (desmoglein 2)
- Eya4 (EYA transcriptional coactivator and phosphatase 4)
- Hcn4 (hyperpolarization activated cyclic nucleotide-gated potassium channel 4)
- Jph2 (junctophilin 2)
- Lama4 (laminin subunit alpha 4)
- Ldb3 (LIM domain binding 3)
- Mib1 (MIB E3 ubiquitin protein ligase 1)
- Mybpc3 (myosin binding protein C3)
- Mylk2 (myosin light chain kinase 2)
- Nexn (nexilin (F actin binding protein))
- Raf1 (Raf-1 proto-oncogene, serine/threonine kinase)
- Rbm20 (RNA binding motif protein 20)
- Scn5a (sodium voltage-gated channel alpha subunit 5)
- Tab2 (TGF-beta activated kinase 1/MAP3K7 binding protein 2)
- Tbx19 (T-box transcription factor 19)
- Tmem43 (transmembrane protein 43)
- Tnnc1 (troponin C1, slow skeletal and cardiac type)
- Vcl (vinculin)

Identifier: DOID:0060480
Synonyms: left ventricular hypertrabeculation; LVNC; ncCM; non-compaction cardiomyopathy
Parent terms: is a intrinsic cardiomyopathy; is a Isolated Noncompaction of the Ventricular Myocardium
Child terms with annotated genes: dilated cardiomyopathy 1S (10); Dilated Cardiomyopathy with Left Ventricular Noncompaction (33); Left Ventricular Noncompaction 2 (1); Left Ventricular Noncompaction 7 (1)
